Transcription factor: FOXC2 (forkhead box C2)
Species: Homo sapiens
Database: DoRothEA, low-confidence levels D and E
Confidence scale: A (highest, curated) to E (lowest, predicted from motifs or co-expression)

Confidence E, positive mode of regulation (784):
FOXC1 RBM24 SIGLECL1 ARSJ LDB3 SCRG1 MS4A1 PDGFA NR2F2 AEBP1 RNF111 HRH2 DGUOK GYPC TNFRSF12A ARID2 ACTG2 NEDD4L NRGN MCAM PRKG1 UBR5 OR4K14 SLAMF6 TBX2
ATPAF1 RNF112 ARSL TCP11L1 G3BP2 FOXL1 SOX8 MEDAG RADIL ICAM2 CP NEGR1 AK5 NIBAN1 CDH13 IL17A FHL5 LGR6 CSPG4 PRR27 GABRA1 ATOH8 EDNRA RERGL VGLL3
LOX DGKG AMBRA1 IRAG1 FRMD4A CDH11 SRGAP2 ECM2 AMTN B4GALT3 DZIP1 DGKB HAUS2 FILIP1 CYP1B1 FOXD2 COX7A1 ACADM CRIP2 ATXN3L ITGBL1 TBX18 GPC3 NPNT ATP2C1
EIF4G3 ZNF423 C1QTNF1 BCLAF3 DMGDH FZD10 RASL12 PCDH10 ADGRA3 MYL9 UMODL1 PTP4A3 PLGRKT EBF1 UBE2J2 FBLN2 FASLG KDM4E PMEPA1 PPP1R12B MMRN2 OR5M3 ABL2 NR1I3 RBPMS
KANK1 JPH2 TEAD3 ZNF182 PRDM16 PGF ZNF136 KLRG1 LMCD1 CKAP5 ZNF610 KRTAP4-7 SLC60A1 FEM1B RGS1 FTO MMRN1 PHF13 TICAM1 BCAM TPM2 TTC21B SEC31B KCNN3 DBN1
ABCB1 LIPI SLC9C1 TIPIN C6orf141 MAP9 HTR2A CCL21 CDH6 IGSF3 NLRC4 ERAP2 CCDC185 ZNF638 FAM169BP ATR SGCA GRIK5 RAF1 TMCO4 CDR2 FOXO1 B3GALT2 PHYHIP RGPD8
ARHGEF17 SLC37A2 MAGT1 PELI2 LCMT1 KRTAP3-1 AXL CHCHD3 KIT ATP8B1 MAP1B SEPTIN14 MTARC1 PI16 ZNF205 TBCK TIA1 RRAD PDLIM4 CNRIP1 CASQ2 PROCR SIRPB2 PTCHD1 CFAP47
CDYL MYLK ATRNL1 LRRC4B PTGIS OR4C11 C5orf52 OPN3 CACNB2 CLNK AKAP6 PTMA GLUD2 SIAH1 KRTAP4-3 NDUFB8 ONECUT1 ANGPTL7 TRPC6 CALD1 TNXB ALKAL2 SLC25A19 SCN1B VPS35L
ADAM19 LTA4H AOPEP S1PR3 OR1K1 CLIC4 NCS1 CFD SEL1L3 SNCG NTRK2 DUSP21 OR8D1 GEMIN7 SERPINC1 DPT LBH PCNP TRIM74 POLR3C SLC35G6 NALF1 ANGPT2 CCDC178 ZNF398
MRPS10 HEPN1 HAPLN3 ARSK MYOZ1 CAST PTGS2 ANKRD49 PLCH1 CCDC3 KLHL30 RNF115 ATP10A CFAP69 PSTK LTBP1 RTP2 GFRA1 COL1A2 RNF122 FBLIM1 VASN PDE1A MCTP1 ZNF345
ATP7A NXPH3 PLS3 EPB41 RFESD JAG1 OR5F1 ADRA2C P2RX2 GAPDHS RCAN2 SUN1 KIAA1328 PTPRC FHL1 JAM3 TLN2 SFRP4 PRPH COL13A1 NKD1 ATP8B4 SORBS2 FOSL2 ZNF766
STAC2 MBD5 PTGIR CD36 IER5L ZNF813 ABCB5 FAM221A TRIO EFCAB5 KARS1 RIOK3 DCAF17 ANO1 SERPING1 HRC ADCY5 G3BP1 SLC13A3 ERG KLRC3 NECAB1 FEZ1 PGM5 SOD3
IGFBP6 ENPP3 TIMP2 SCUBE3 THAP9 ABHD12B COPG1 ARMCX4 CDKL3 BHLHE22 GUCY1B1 ZEB2 BCL7B CD163L1 NPY1R ETS1 RNASE3 MOB4 EFHD1 BDP1 DUSP29 SNRNP40 SUSD2 ZFPM2 CACNA1H
CXXC1 CD320 BMPR1B LAMC1 RBPMS2 ACOX1 COL6A2 TFPI PARL HEATR5A DCBLD1 YIPF4 FKBP15 IVNS1ABP DPY30 CFAP298 L1CAM EGFR C8orf88 KLK5 HEY2 ANKRD34C ALDH1A2 TBXA2R GC
HEYL MCCC1 P2RY10 TBC1D1 CPXM2 CX3CL1 CLSTN2 LMOD1 SLIT3 LUM COL19A1 TGFB1I1 NTM ZBTB14 SLA OGN ZNRF3 SRARP OLFM1 LRRC10B TYRP1 ZNF521 NTRK3 C1QTNF2 LRRC7
CCDC14 PDE5A MARCHF10 SYNPO TMEM47 MSRB3 DNAI7 GPHN AGBL1 LHFPL6 GCNT2 ZNF567 TIPE3 KDM2A PDPN CAVIN4 XAGE2 LEF1 ANTXR2 IGFBP7 ACTC1 MAPK4 ZNF334 KRTAP4-9 TPK1
SYNE1 ZC3H13 NRG4 YJU2 CAV1 SRL LIPE GDPD1 TAF1B OSR1 SORBS1 SMAD1 C3orf62 CTNNA3 PRRG4 THSD4 PRRX1 RAB42 SNAP23 HRH1 ALDH7A1 TAX1BP1 SHANK3 MYMK CACNA1A
NAB2 WTIP EDIL3 RUFY3 PRRX2 SPART SCN3B DBNDD2 TPGS2 ECRG4 MPP2 INHBA GLIS2 DAB1 EXD1 CNTN4 OTC LTBP2 POLN PHTF2 CREG1 EML5 WEE1 DES PLCB4
ZBTB18 FAM149B1 ASB2 COPE DNAJC5G MGP GTF2F2 CLN3 ZZZ3 OSBP PDLIM3 GATA6 ADGRL3 POLL MYO3A YY1AP1 TSPAN2 KCNT1 ACADL PDE3A GLRX RHOJ CCN5 COL14A1 USP11
CIBAR1 ZNF329 SLC7A2 SLC26A7 OPCML CYP2C8 SIRPA TEX56P IL38 VEGFC PLEKHG2 TM4SF1 CCN3 C20orf96 TMEM35B SH3BGR KCNQ4 EBF3 WWC2 NRN1 PCDH17 REEP1 DPYSL3 FGF18 SYT11
DCD RGS6 KCNE4 ITGA5 RAMP1 PARVG COL15A1 ZNF611 UAP1 CIMIP2A CSRP2 TBX1 SBNO1 HK1 AKAP12 DEFB113 SCN7A IFNA5 DYDC2 EHD2 ALG1L2 PRR14 ZNF468 ACTA2 BRINP1
SMOC2 FOXP1 KLHL6 SPACA5 MYOCD IL21 CLU SLC38A4 ACAN KCNMB1 FLNC RERG CLASP1 SAMD11 ZNF85 OAZ2 FLT4 LAMA4 SLC35F1 CD34 NR3C1 CRB3 POMC PEAR1 KANK3
DPF3 NEK6 EPHA3 FOXP2 CPE SLC16A11 BGN NTS VIPR2 ZNF765 ECSCR DSE MACF1 KIF2A STUM MGLL PTPRH ABR AUNIP BLID MPDZ ACOT7 LPP ZC3H8 TM4SF5
EID2 VIM RFTN1 LIMS2 SBSPON CDH19 RPL4 DNAH8 CACNA1C OGFOD2 GBP7 DIPK1A SLC39A10 DOK6 FER MEOX1 RYR2 MFAP4 NTF3 CBL NACAD TFF3 PDLIM7 PLAC9 ZC3H12C
ENPP5 NRXN1 EPB41L3 KCNAB1 IFI16 SEMA3B MTMR6 TAGLN ARHGEF10 RIMKLB SCML4 ESAM ITGA8 MYCT1 OR4B1 ARTN IPO11 NPR1 EMSY OR51E2 RGS7BP SLC4A5 ITIH1 CLDN10 KCNA5
OR10Q1 BIRC2 TPM1 VSTM2A LTBP4 WFDC1 C12orf75 COL8A1 TMTC1 MID1 MEMO1 BCL6 TRPS1 SYNPO2 PRRC2C MYRIP SULF1 SPEG LEMD3 PLN MAPK10 AMIGO2 GLDN ALOX15 ENO2
ADGRL2 DNAJC16 MYH11 RELN CNOT1 PRDM6 IPPK TSHZ3 TINAGL1 FAM81B HNRNPAB CDAN1 ENPEP AKAP13 DSTN CLDN11 EFEMP1 FBXO48 PGP GBP2 PDZRN4 SUSD5 BMX ACKR5 SEMA4D
CENPI GJA4 FRZB FAM53B A4GALT PRIMA1 SLC30A3 CSDC2 ATAD1 CAPNS1 HSPB7 AKT2 SFRP2 CDH5 VPS13B ART4 FOCAD FLNA MYH9 PHC2 ARHGEF25 PDGFRB SLCO1A2 TOR1AIP2 ELN
MYOM1 SSX7 PGM3 METTL3 SLC24A2 ADAMTS1 TTC29 HTR1B DRD3 OR13C3 DACT1 NOTCH3 DLC1 MRGPRF CFAP20 TRABD2B FRY IGF2 RGS7 TIE1 KLRC2 PPP2R2B DOCK9 MRPL20 INMT
CDS1 ZNF761 NDUFB4 ATF7IP2 ITPR1 MED30 CTDSP2 SLC6A7 GOLGA8B OR52J3 ITIH3 CNN1 CEP152 PHLDB2 ANTXR1 MEOX2 AZI2 C1QTNF7 DIPK2B CPT1C TRPC3 ANKRD44 MCM5 DACT3 ACKR3
ADI1 STK32B PDPK1 FBLN1 MBL2 MMP2 AOC3 CLRN3 RIMS1 LCT CR2 PLCB1 FOXS1 C11orf96 LRRC32 ISLR TMEM164 PTN LINGO1 CSRP1 LRTOMT MEIOC ABCG5 DTD2 GALNT10
COX18 ADORA2A TMOD1 BNIP3L PACS1 NFASC CALHM2 PPFIA4 PAH
